Organism: Homo sapiens
Source: Alliance of Genome Resources disease annotations
Evidence codes: IAGP association of genotype and phenotype; IEA electronic annotation

Associated genes (1):
- COX15 (cytochrome c oxidase assembly factor COX15): implicated via orthology, IEA based on COX15 (Sce) | implicated, IAGP

Disease: mitochondrial complex IV deficiency nuclear type 6
A COX deficiency, infantile mitochondrial myopathy that has material basis in compound heterozygous mutation in the COX15 gene on chromosome 10q24.
Identifier: DOID:0080358
Synonyms: CEMCOX2; COX15-RELATED CONDITION; fatal infantile cardioencephalomyopathy due to cytochrome c oxidase deficiency 2; MC4DN6
Parent terms: is a COX deficiency, infantile mitochondrial myopathy; is a autosomal recessive disease
